Organism: Homo sapiens
Source: ChEA3 tissue library, all tissues
Content: genes co-expressed with the factor in samples of this tissue

Co-expressed genes (300):
DNM2, LENG8, MYO15B, MLLT6, SRRM2, ENGASE, SRCAP, TNRC18, KMT2B, TRIM56, TMEM63A, PRR12, MYO18A, MAVS, NCOR2, EHBP1L1, WASH5P, MAN2C1, CIC, PKD1P1, ZMIZ2, FBRS, GAK, CICP14, KMT2D,
ZNF865, WDTC1, TMEM259, NUMA1, MBD6, RP11-958N24.1, SYMPK, TNK2, TTLL3, FBRSL1, KDM2A, MEF2D, TUBGCP6, LRCH4, NFIC, HDAC7, DENND4B, EPN1, ATXN2L, MROH1, MAU2, SF1, STAT6, SETD1B, ZSWIM8,
PCSK7, FHIP2B, PLEKHM1P1, FAM193B, CAPN15, MED15, WDR81, GRK2, PILRB, CREBBP, SNRNP70, ATP2A3, NOP53, INPPL1, INTS1, WASH2P, ARHGEF1, CLCN7, SH2B1, REXO1, TEP1, CUL9, EML3, ANO9, PER1,
LTBP3, NBEAL2, ANAPC2, MGRN1, CHD3, WDR90, MYH14, MTHFR, MARK2, ARHGAP4, CCDC57, RREB1, TYK2, PNPLA7, HDAC10, PPM1F, MAP2K7, ULK1, ECHDC2, CLASRP, MAN2A2, AKT2, MAST2, TAF1C, CPSF1,
MAPK8IP3, PPP6R1, PRRC2A, MICALL2, PPP1R12C, RP11-1212A22.1, TSC2, SLC12A7, UBA7, SAMD4B, ACIN1, ATN1, MINK1, NPLOC4, SH3GLB2, MAP3K11, RAI1, D2HGDH, ANXA11, INF2, MXD4, PIEZO1, MED25, RERE, STK11,
PKD1P6, CTDSP1, PACS1, TPCN1, PCNX3, ZBTB7A, ATG2A, SUN2, BAZ2A, ZNF592, MIB2, OSBPL7, TRPM4, SBNO2, NPIPA1, SIN3B, CAMTA2, LTBR, REPIN1, FOXK1, MZF1, HECTD4, RNF44, OBSCN, KLF13,
SCRIB, PTPN23, EP400, STXBP2, BAHCC1, SLC38A10, STAT5B, SEC16A, SBF1, LTBP4, AGPAT3, DGKD, PTPN18, DOCK6, STIM1, DUS1L, ARFGAP1, ABCA7, HCFC1, DGKZ, UBR4, H6PD, RUNX1, ARHGAP27, TLE5,
DNAH1, NLRC5, CABIN1, MECP2, POM121, ESRRA, SIPA1L3, PLXNB2, POLR2J3, CSNK1G2, PHF12, SETD1A, SYVN1, CTDSP2, USF2, COQ8A, MIGA2, ZDHHC8, ZNF276, PACS2, ABHD17A, MKNK2, PIGQ, FASTK, CDK10,
RASGRP2, YBX3, ZNF316, FAM53B, TCEA3, MVP, RBM47, PKD1, FHOD1, ACSF3, CRTC2, DGKQ, PLXNA3, GLI4, RXRB, LDB1, CUX1, TMC6, BTBD2, SGSM2, FOXP4, RALGDS, MAFK, CCDC88C, KHNYN,
SF3A2, VILL, CTDNEP1, HNRNPUL1, TNS2, KDM5C, BCL9L, GNA11, PARP10, PHRF1, UPF1, UNC13D, ADAMTSL4, SPPL2B, BRF1, KDM6B, MGAT4B, ACADVL, AP1G2, PKN1, POM121C, PITPNM2, CIITA, MYO1D, MAPKAPK2,
SLC12A9, OSBPL5, ARID1A, RXRA, DOT1L, FYCO1, RPL28, NHSL3, BICDL2, KDM4B, CIZ1, CPT1A, PPP1R16A, CSNK1D, TEPSIN, INTS3, FURIN, LRP10, NPEPL1, CNOT3, TRAPPC9, PGPEP1, TTC7A, HSF4, NADSYN1,
WASH6P, SIPA1, ARAF, ANKRD11, MICAL3, DNHD1, FHL3, RNF123, TSPAN14, PROB1, RP11-206L10.2, ARHGEF18, PBX2, MICAL1, PRKD2, ALS2CL, PPP6R2, SCAF1, SKI, SLC35E1, TRRAP, CEP170B, CASZ1, AKNA, PPARD

Transcription factor: MLXIP (MLX interacting protein)
